Organism: Drosophila melanogaster
Source: FlyEnrichr library GO Biological Process 2018
Set type: genes annotated to a Gene Ontology biological process

Genes (14):
- Sec23 (Secretory 23)
- lva (lava lamp)
- nudC (nudC)
- Rab1 (Rab1)
- Rop (Ras opposite)
- nudE (nudE)
- kat-60L1 (katanin p60-like 1)
- GM130 (Golgi matrix protein 130 kD)
- dar1 (dendritic arbor reduction 1)
- TBPH (TAR DNA-binding protein-43 homolog)
- spas (spastin)
- Prosap (prosap)
- G9a (G9a)
- Sar1 (Secretion-associated Ras-related 1)

Gene set: positive regulation of dendrite development (GO:1900006)
